Disease: myositis ossificans
Species: Rattus norvegicus
Database: Alliance of Genome Resources disease annotations
Description: A myositis that is accompanied by ossification of muscle tissue or bony deposits in the muscles.
Identifier: DOID:668
Synonyms: myisitis ossificans; ossification - muscle
Parent terms: is a myositis
Evidence codes: IEA electronic annotation

Associated genes (1):
- Bmp4 (bone morphogenetic protein 4): marker via orthology, IEA based on BMP4 (Hsa)
